Organism: Mus musculus
Source: Enrichr library KOMP2 Mouse Phenotypes 2022
Set type: genes associated with a phenotype
Resource: https://www.mousephenotype.org/

Genes (9):
Arvcf Hsf2bp Mtmr4 Myoz1 Mysm1 Pknox1 Plxnb2 Usp12 Xbp1

Gene list: Abnormal Urination (MP:0001756)
